Gene list: 3'-5' RNA helicase activity (GO:0034458)
Species: Caenorhabditis elegans
Database: WormEnrichr library GO Molecular Function GeneRIF Predicted zscore
Set type: genes predicted for the term from their co-expression with genes already linked to it

Genes (200):
Y82E9BR.2, F25G6.9, rtel-1, fln-1, C27F2.7, cyk-3, Y41D4B.4, dcaf-1, D1044.6, apc-17, pid-5, toe-1, trr-1, bath-19, let-716, tbcd-1, dgk-4, K09D9.12, F59H6.2, rpn-2, mel-28, smg-3, K12D12.5, smgl-2, B0250.7,
duo-3, ubr-4, R11A8.1, csr-1, lars-1, parg-1, pole-1, hpo-40, vps-8, npp-15, smgl-1, rmh-1, nefr-1, herd-1, bath-34, Y102A5C.5, him-1, C16A11.5, ttc-37, iars-2, Y48G1BL.5, Y54G11A.1, attf-3, parp-1, F45F2.10,
bath-12, bltp-2, ddb-1, par-4, C09D4.4, heri-1, lrg-1, npp-12, C16A11.4, parn-1, hum-2, K05C4.4, npp-6, Y37H2A.18, Y35H6.3, C30G12.6, klp-19, T26A5.2, ocrl-1, btf-1, ppw-2, tat-3, mlst-8, slmp-1, C14B1.7,
xpd-1, R05D3.12, snpc-4, top-3B, M162.9, K11H3.4, R10H10.7, dhc-1, prde-1, Y53C10A.1, mip-2, morc-1, met-2, T23H2.3, eel-1, atl-1, znfx-1, bath-14, msh-2, vars-1, ztf-20, uba-2, gcn-2, F54E12.2, bath-11,
acly-2, C16A11.3, Y37H2A.7, F54D10.4, ego-1, npp-10, smc-4, puf-8, Y71H2B.5, B0511.12, npp-21, fbxa-197, athp-1, smc-6, rpc-1, R119.1, clk-2, ddx-19, trpp-11, zim-3, rde-1, F01G4.4, K06B9.4, zyg-9, duo-1,
sep-1, sart-3, polq-1, catp-6, vps-13A, Y59A8B.21, aspm-1, F55A3.7, H05L14.2, htp-3, dna-2, fbxa-203, Y57A10A.4, K11H3.8, bath-7, cye-1, let-363, wrn-1, fbxa-193, C28A5.1, ints-1, wago-1, egl-45, iars-1, hcp-1,
mut-7, elpc-1, coh-4, msh-5, adpr-1, Y53F4B.9, tpp-2, fbxa-212, T19B4.5, pold-1, rga-3, msh-6, C28H8.3, Y43F11A.6, T24B8.7, cua-1, Y57A10A.31, M116.5, T14B4.1, ecps-1, apc-1, F54B3.1, prg-2, mut-14, mars-1,
rrf-3, imph-1, C18H2.2, Y56A3A.16, fbxa-207, Y54E10A.11, him-6, hsp-90, mre-11, cin-4, ythc-2, ints-2, hrde-1, npp-14, fbxa-198, ubr-1, Y32B12B.4, psme-4, Y57A10A.1, tim-1, rod-1, prg-1, nmy-2, spd-5, npp-3
